PFOCR Pathway Figure Associations 2023
Organism: Homo sapiens
Source: Harmonizome

PMC1280267__F7: CDK5, FYN, GSK3B, NUMB, SEMA3A
  Model schema for the phosphorylation of CRMP-2 by Rho kinase, Cdk5, and GSK-3B (Pathway Figure Optical Character Recognition, )
PMC3247990__F8: IRF3, IRF7, RELB, TBK1, TLR3, YY1
  Post-induction repression of IFNB expression by YY1 in TLR3 signaling pathway (Pathway Figure Optical Character Recognition, )
PMC3091595__F2: BAX, BID, ENDOG, FADD, TRADD
  Bcl-2 as an attractive target for modulating different modes of cell death in cancer therapy due to close communications with mediators of apoptosis, programmed necrosis, and autophagy (Pathway Figure Optical Character Recognition, )
PMC2211634__F3: BAX, KLF4, KLF5
  Models for the dual roles of KLF4 and KLF5 in tumor suppression and oncogenesis (Pathway Figure Optical Character Recognition, )
PMC2819352__F6: GPAT2, GPAT3, GPAT4, LPA, PC
  Relationship of GPAT4 to other enzymes in the pathway of de novo glycerolipid synthesis (Pathway Figure Optical Character Recognition, )
PMC3126020__F2: BCL2, GLI1, PTCH1, SMO, SUFU
  Targeting the Hedgehog pathway in cancer (Pathway Figure Optical Character Recognition, )
PMC2908610__F1: BID, FADD, FAS
  Death receptor pathway via Fas ligand and Fas receptor (Pathway Figure Optical Character Recognition, )
PMC2768039__F2: CUL2, RBX1, TGFA, VHL
  Genetic Basis for Kidney Cancer. (Pathway Figure Optical Character Recognition, )
PMC3129516__F2: NAMPT, SIRT3, SOD2, TRPM2
  SIRT3 and Cancer: Tumor Promoter or Suppressor? (Pathway Figure Optical Character Recognition, )
PMC2921605__F1: MTOR, PDK1, PTEN
  PIK3/Akt/mTOR Pathway (Pathway Figure Optical Character Recognition, )
PMC2774487__F2: CASP9, HTRA2, SNCA, TH
  Pathway showing genes involved in Parkinson's disease (Courtesy: KEGG pathway) (Pathway Figure Optical Character Recognition, )
PMC2975924__F3: DAAM1, DVL2, EFNB1, EPHB2, EPHB3, PI3
  Eph/ephrin signaling regulates intestinal cell positioning and proliferation (Pathway Figure Optical Character Recognition, )
PMC3095455__F1: BAX, BID, XIAP
  Schematic representation of the apoptosis signaling pathway that indicates existence of three distinct signaling modules in the apoptotic intrinsic pathway (Pathway Figure Optical Character Recognition, )
PMC2815894__F2: ABI1, GC, PC, RAC1, RCN1
  Network of ABA-induced stomatal closure (Pathway Figure Optical Character Recognition, )
PMC2528845__F4: FGF9, FGFR2, SOX9, SRY, WNT4
  Opposing signals regulate sex determination in the bipotential gonad (Pathway Figure Optical Character Recognition, )
PMC2818158__F1: IRF3, MAL, TLR3, TLR4, TNF, TRA
  Inflammation at a molecular level: a simplified scheme (Pathway Figure Optical Character Recognition, )
PMC2858442__F3: C3, C6, CS
  Model of CD95-mediated signaling (Pathway Figure Optical Character Recognition, )
PMC2858431__F1: MTOR, PTEN, RHEB, TSC1, TSC2
  Developing Antiepileptogenic Drugs for Acquired Epilepsy: Targeting the Mammalian Target of Rapamycin (mTOR) Pathway (Pathway Figure Optical Character Recognition, )
PMC2712453__F7: BET1, CDC42, COP1, FAR1
  Signaling pathway inferred from a gene regulatory network (Pathway Figure Optical Character Recognition, )
PMC2790152__F3: E2F1, ING2, RBP1, SIRT1
  A model of the inhibitor of growth (ING) 2 signaling pathway (Pathway Figure Optical Character Recognition, )
PMC2872116__F2: LCK, NPAT, RAN, REL
  Structuring protein interactions around familiar canonical pathways provides intuitive visualizations (Pathway Figure Optical Character Recognition, )
PMC3018162__F1: GAA, IK, SI
  Schematic and mathematical representations of the main model assumptions (Pathway Figure Optical Character Recognition, )
PMC2757135__F1: CYP11A1, NPC1, NPC2, STAR, TSPO
  Cholesterol transport in steroid biosynthesis: Role of protein-protein interactions and implications in disease states (Pathway Figure Optical Character Recognition, )
PMC3202302__F5: CD40, TRAF2, TRAF3, TRAF6
  Signaling by the TNFR superfamily in B-cell biology and disease (Pathway Figure Optical Character Recognition, )
PMC2628375__F7: SMAD1, SMAD4, STAT3
  Hypothetical scheme of activation of the murine Hamp1 promoter (Pathway Figure Optical Character Recognition, )
PMC3142564__F3a: EGFR, ERBB2, MTOR
  Targeting the phosphoinositide 3-kinase (PI3K) pathway in cancer (Pathway Figure Optical Character Recognition, )
PMC2696318__F7: BAD, GRB2, MTOR, PDK1, PTEN, SRC
  ROLES OF THE RAF/MEK/ERK PATHWAY IN CELL GROWTH, MALIGNANT TRANSFORMATION AND DRUG RESISTANCE (Pathway Figure Optical Character Recognition, )
PMC115962__F5: IFNG, JAK1, JAK2, STAT1
  IFNG signaling pathway showing the defects in the human fibroblast mutants B3, B9, and B10 (Pathway Figure Optical Character Recognition, )
PMC3027599__F5: FMOD, IRF4, LY96, PCSK9, PMAIP1, SAA2
  Ingenuity pathway Analysis network 1 depicting relationships among up-regulated genes in SB300 infection group relative to that of SB1117 infection group at 8 hours (Pathway Figure Optical Character Recognition, )
PMC3188357__F2: CYP1A1, CYP1A2, CYP1B1, PHIP
  2-amino-1-methyl-6-phenylimidazo[4,5-b]pyridine (PhIP), is the major genotoxic heterocyclic amine generated from cooking meats at high temperatures (Pathway Figure Optical Character Recognition, )
